Organism: Mus musculus
Source: miEAA, miRTarBase mature

microRNAs (2):
- mmu-miR-15a-5p
- mmu-miR-425-5p

microRNA set: Map9
